Relations of Homo sapiens B9D2 in MSigDB transcription factor motif sets, through Pathway Commons

B9D2 has its expression controlled by NRF1; RFX1; SP1.